Organism: Homo sapiens
Source: Alliance of Genome Resources disease annotations
Evidence codes: IAGP association of genotype and phenotype; IEA electronic annotation; IEP expression pattern; IMP mutant phenotype

Associated genes (9):
- KDM2B (lysine demethylase 2B): implicated via orthology, IEA based on Kdm2b (Rno)
- IER3 (immediate early response 3): implicated, IMP PMID:14534530
- TP53 (tumor protein p53): marker, IEP PMID:20369488
- JAK3 (Janus kinase 3): implicated, IMP PMID:24153015
- CDKN1A (cyclin dependent kinase inhibitor 1A): marker, IEP PMID:20369488
- SETD2 (SET domain containing 2, histone lysine methyltransferase): implicated, IAGP PMID:27600764
- TMEM260 (transmembrane protein 260): implicated, IAGP PMID:24831772
- FGFR1 (fibroblast growth factor receptor 1): implicated, IMP PMID:19506298
- TCL1A (TCL1 family AKT coactivator A): implicated, IAGP

Further genes annotated to more specific terms (53):
- ABCB1 (ATP binding cassette subfamily B member 1)
- AKR1C3 (aldo-keto reductase family 1 member C3)
- CARD11 (caspase recruitment domain family member 11)
- CCL20 (C-C motif chemokine ligand 20)
- CCL26 (C-C motif chemokine ligand 26)
- CCR6 (C-C motif chemokine receptor 6)
- CD163 (CD163 molecule)
- CD274 (CD274 molecule)
- CD68 (CD68 molecule)
- CD80 (CD80 molecule)
- CD86 (CD86 molecule)
- CDKN2A (cyclin dependent kinase inhibitor 2A)
- CDKN2B (cyclin dependent kinase inhibitor 2B)
- CLU (clusterin)
- CNTN2 (contactin 2)
- CXCR4 (C-X-C motif chemokine receptor 4)
- DNMT3A (DNA methyltransferase 3 alpha)
- DOT1L (DOT1 like histone lysine methyltransferase)
- FAS (Fas cell surface death receptor)
- FOXP3 (forkhead box P3)
- GPX3 (glutathione peroxidase 3)
- H19 (H19 imprinted maternally expressed transcript)
- HAVCR2 (hepatitis A virus cellular receptor 2)
- HIF1A (hypoxia inducible factor 1 subunit alpha)
- HLA-DQB1 (major histocompatibility complex, class II, DQ beta 1)
- HMGA1 (high mobility group AT-hook 1)
- IL10 (interleukin 10)
- IL18 (interleukin 18)
- IL4 (interleukin 4)
- IL5 (interleukin 5)
- IL6 (interleukin 6)
- IRF4 (interferon regulatory factor 4)
- JAK1 (Janus kinase 1)
- JUNB (JunB proto-oncogene, AP-1 transcription factor subunit)
- LYL1 (LYL1 basic helix-loop-helix family member)
- MYB (MYB proto-oncogene, transcription factor)
- NBN (nibrin)
- NOTCH1 (notch receptor 1)
- NUP98 (nucleoporin 98 and 96 precursor)
- PDGFRA (platelet derived growth factor receptor alpha)
- PHF6 (PHD finger protein 6)
- PRDM1 (PR/SET domain 1)
- RC3H1 (ring finger and CCCH-type domains 1)
- RPL10 (ribosomal protein L10)
- RPL10L (ribosomal protein L10 like)
- RPL11 (ribosomal protein L11)
- RPL5 (ribosomal protein L5)
- SOD2 (superoxide dismutase 2)
- STAT3 (signal transducer and activator of transcription 3)
- STAT4 (signal transducer and activator of transcription 4)
- TAL2 (TAL bHLH transcription factor 2)
- TLX1 (T cell leukemia homeobox 1)
- ZEB2 (zinc finger E-box binding homeobox 2)

Disease: T-cell non-Hodgkin lymphoma
A non-Hodgkin lymphoma of T-cell lineage.
Identifier: DOID:0081312
Synonyms: T-Cell Lymphoma; T-Cell Lymphomas
Parent terms: is a non-Hodgkin lymphoma
Child terms with annotated genes: mature T-cell and NK-cell lymphoma (22); anaplastic large cell lymphoma (2); peripheral T-cell lymphoma (15); nasal type extranodal NK/T-cell lymphoma (6); T-cell acute lymphoblastic leukemia (35); acute biphenotypic leukemia (1)
